Organism: Homo sapiens
Source: Enrichr library Orphanet Augmented 2021
Set type: genes associated with a disease
Resource: http://www.orphadata.org/

Genes (101):
- ABCC1 (ATP binding cassette subfamily C member 1 (ABCC1 blood group))
- ABCD1 (ATP binding cassette subfamily D member 1)
- ABHD16B (abhydrolase domain containing 16B)
- ACTB (actin beta)
- ACTG1 (actin gamma 1)
- ACTN1 (actinin alpha 1)
- ACTN4 (actinin alpha 4)
- AKT1 (AKT serine/threonine kinase 1)
- AP2A1 (adaptor related protein complex 2 subunit alpha 1)
- ARFGAP1 (ARF GTPase activating protein 1)
- ARHGDIA (Rho GDP dissociation inhibitor alpha)
- ARHGEF18 (Rho/Rac guanine nucleotide exchange factor 18)
- AXIN1 (axin 1)
- BCL9L (BCL9 like)
- CACTIN (cactin, spliceosome C complex subunit)
- CAPN15 (calpain 15)
- CHPF2 (chondroitin polymerizing factor 2)
- CIC (capicua transcriptional repressor)
- CNN2 (calponin 2)
- COLGALT1 (collagen beta(1-O)galactosyltransferase 1)
- CPSF1 (cleavage and polyadenylation specific factor 1)
- DAPK3 (death associated protein kinase 3)
- DCAF15 (DDB1 and CUL4 associated factor 15)
- DHX37 (DEAH-box helicase 37)
- DHX38 (DEAH-box helicase 38)
- DPP9 (dipeptidyl peptidase 9)
- EML3 (EMAP like 3)
- ERF (ETS2 repressor factor)
- ESYT1 (extended synaptotagmin 1)
- FAAP100 (FA core complex associated protein 100)
- FHOD1 (formin homology 2 domain containing 1)
- FLII (FLII actin remodeling protein)
- FLNA (filamin A)
- FZD2 (frizzled class receptor 2)
- G6PD (glucose-6-phosphate dehydrogenase)
- GANAB (glucosidase II alpha subunit)
- GATAD2A (GATA zinc finger domain containing 2A)
- HDAC7 (histone deacetylase 7)
- HGS (hepatocyte growth factor-regulated tyrosine kinase substrate)
- IMPDH1 (inosine monophosphate dehydrogenase 1)
- INPPL1 (inositol polyphosphate phosphatase like 1)
- INTS1 (integrator complex subunit 1)
- IRAK1 (interleukin 1 receptor associated kinase 1)
- ITGA5 (integrin subunit alpha 5)
- LASP1 (LIM and SH3 protein 1)
- LLGL1 (LLGL scribble cell polarity complex component 1)
- LMF2 (lipase maturation factor 2)
- MAP7D1 (MAP7 domain containing 1)
- MAPK7 (mitogen-activated protein kinase 7)
- MGAT4B (alpha-1,3-mannosyl-glycoprotein 4-beta-N-acetylglucosaminyltransferase B)
- MICALL1 (MICAL like 1)
- MTA2 (metastasis associated 1 family member 2)
- MYH9 (myosin heavy chain 9)
- MYO9B (myosin IXB)
- NCKAP5L (NCK associated protein 5 like)
- NDOR1 (NADPH dependent diflavin oxidoreductase 1)
- NELFB (negative elongation factor complex member B)
- NIBAN2 (niban apoptosis regulator 2)
- PCNX3 (pecanex 3)
- PDLIM7 (PDZ and LIM domain 7)
- PFN1 (profilin 1)
- PIEZO1 (piezo type mechanosensitive ion channel component 1 (Er blood group))
- PKD1P1 (polycystin 1, transient receptor potential channel interacting pseudogene 1)
- PKM (pyruvate kinase M1/2)
- PKN1 (protein kinase N1)
- PLCB3 (phospholipase C beta 3)
- PLEC (plectin)
- PNPLA6 (patatin like domain 6, lysophospholipase)
- POLD1 (DNA polymerase delta 1, catalytic subunit)
- PPP1R18 (protein phosphatase 1 regulatory subunit 18)
- PRKCSH (PRKCSH beta subunit of glucosidase II)
- PTBP1 (polypyrimidine tract binding protein 1)
- RAVER1 (ribonucleoprotein, PTB binding 1)
- RPS6KA4 (ribosomal protein S6 kinase A4)
- RTEL1 (regulator of telomere elongation helicase 1)
- SBNO2 (strawberry notch homolog 2)
- SCRIB (scribble planar cell polarity protein)
- SEPTIN9 (septin 9)
- SF3A2 (splicing factor 3a subunit 2)
- SH3GL1 (SH3 domain containing GRB2 like 1, endophilin A2)
- SLC10A3 (solute carrier family 10 member 3)
- SLC38A12 (solute carrier family 38 member 12)
- SLC4A2 (solute carrier family 4 member 2)
- SLC52A2 (solute carrier family 52 member 2)
- SLC75A1 (solute carrier family 75 member 1)
- STRN4 (striatin 4)
- TEKTIP1 (tektin bundle interacting protein 1)
- TELO2 (telomere maintenance 2)
- TFE3 (transcription factor binding to IGHM enhancer 3)
- TGFB1 (transforming growth factor beta 1)
- TLN1 (talin 1)
- TRAF7 (TNF receptor associated factor 7)
- TRIM28 (tripartite motif containing 28)
- TSPAN4 (tetraspanin 4)
- TTYH3 (tweety family member 3)
- U2AF2 (U2 small nuclear RNA auxiliary factor 2)
- UNC45A (unc-45 myosin chaperone A)
- VCL (vinculin)
- WDR1 (WD repeat domain 1)
- ZNF598 (zinc finger protein 598, E3 ubiquitin ligase)
- ZYX (zyxin)

Gene list: Neuronal intestinal pseudoobstruction ORPHA:99811
